Panc 10.05
Homo sapiens, Enrichr library DepMap CRISPR GeneDependency CellLines 2023

Set type: genes whose CRISPR knockout reduces the fitness of a cancer cell line
Resource: https://depmap.org/

Genes (307):
ACACA, ACOX1, ADAM11, ADAT3, AHCYL1, AIFM1, AKR1B15, ALDOC, AMY2A, AQP7, ARF6, ARHGAP29, ARHGEF5, ARHGEF7, ARMC10, ARMC6, ASF1B, ASH2L, ATP13A1, BAP1, BAZ1B, BCAR1, BCAR3, BMPR1A, BRAT1,
C17orf58, C18ORF21, C1D, C1orf162, C9orf78, CA5A, CAND1, CCDC43, CD2BP2, CDC25B, CDCP2, CDH1, CDK6, CEPT1, CERS2, CIT, CMIP, CNOT11, CNOT2, COXFA4, CREBBP, CRK, CTC1, CTRB2, CUL2,
CWC25, CXADR, DCTN1, DDA1, DDX19A, DLGAP3, DMRTA2, DMRTB1, DNAJC19, DPM3, DPY30, DUXA, E2F1, EDC4, EEF1A1, EGFR, EHBP1L1, EHMT2, EIF4H, EIF5B, ELOF1, EMC1, ENO1, ENSA, EPC2,
ERCC6L, F11R, F3, FAF2, FBXO11, FCGR1A, FGFR1OP2, FLII, FOSL1, FURIN, GCSH, GGTLC1, GJA3, GMNN, GNB1, GPI, GPR137, GRAP, GSDMA, GZMH, H2AC7, H2BC3, H3-3B, H3-4, HADHA,
HAPLN2, HEXIM1, HIPK1, HK2, HMGN1, HNRNPA1, HNRNPA1L2, HSBP1, HSD3B1, ICE2, IDH3A, IFITM2, IGF1R, IGLON5, ILK, IMPDH2, INS, INTS4, ISCA1, IST1, ITGA2B, ITGAV, ITGB5, JUNB, KATNB1,
KCNA3, KDM8, KHSRP, KIF14, KMT2D, KRAS, KRT33A, KRT8, KRTAP17-1, KRTAP21-1, LCE1F, LCE2C, LCE3D, LENG1, LENG8, LIN54, LLPH, LRRC37A2, LRRC37B, LSM12, LSM14A, LST1, LUC7L2, MAP3K2, MARK2,
MBTPS2, MCPH1, METTL15, MEX3A, MIX23, MT1G, MT2A, MZT2B, NACC1, NASP, NCDN, NCKAP1, NDE1, NFE2L3, NME2, NPM1, NUP35, NUP58, NUPR2, OLFML3, OR10A4, OR10C1, OR4C46, OR4S1, OR5K3,
OST4, PARD6B, PCNX3, PDCD5, PDCL3, PDGFRA, PDS5A, PEX13, PKN2, PLA2G12A, PLEKHM1, POLR2M, POLR3D, POM121, POT1, POTEH, PRAMEF18, PRAMEF20, PRCC, PRR30, PSMG1, PTBP1, PTK2, PXN, RAB10,
RAB35, RAB6A, RABL2A, RANBP1, RASA4, RBM10, RBM12, RBM33, RCE1, RELA, RGP1, RHOA, RHOT1, RIC8A, RNASEK, RPL13A, RPL15, RPL21, RPL23A, RPL35A, RPL36A, RPL6, RPL7L1, RPS10, RPS2,
RPSA, RRN3, RSPH9, RSRC2, SAMD4B, SCYL1, SFTA2, SGPP1, SHLD2, SLC2A1, SLC39A10, SLC3A2, SMG1, SMS, SNRPA, SNRPD3, SOX15, SPAG5, SPRR1B, SPTLC2, SPTSSA, SREK1, SRRM2, SSBP3, STAMBP,
STARD7, STK11, STN1, STX4, STXBP3, SUMO2, TAF1D, TBL1XR1, TEAD1, TEKT4, THAP5, THRAP3, TIPARP, TM2D1, TM2D2, TM2D3, TMEM61, TMSB10, TNFRSF8, TP53BP2, TPRKB, TRMT10C, TSC22D2, TSGA10IP, TUBB4B,
TXNDC9, UBA5, UBC, UBE2H, UBE2S, UBE2V1, UCHL5, UFC1, UFM1, UNC50, USP1, USP18, USP24, VCL, VEZT, VPS53, VTI1B, WAC, WASF2, WDR26, WDR36, WDR70, WDR73, WWTR1, YWHAZ,
ZBTB12, ZBTB7A, ZC3H13, ZFP36L1, ZNF322, ZNF514, ZNF705B
